GO term: clathrin-coated vesicle
Species: Saccharomyces cerevisiae S288C
Database: Gene Ontology annotations
Description: A vesicle with a coat formed of clathrin connected to the membrane via one of the clathrin adaptor complexes.
Identifier: GO:0030136
Parent terms: is a coated vesicle
Child terms with annotated genes: trans-Golgi network transport vesicle (15); clathrin-coated vesicle membrane (20); clathrin-coated endocytic vesicle (5)
Aspect: cellular component
Evidence codes: HDA high-throughput direct assay; IBA biological aspect of ancestor; IDA direct assay; IEA electronic annotation

Genes annotated directly (12):
- APS2 (Aps2p): located in, IDA PMID:8157009
- ATG27 (Atg27p): is active in, IBA | located in, IDA PMID:33817564
- BSC6 (Bsc6p): located in, HDA PMID:14562095
- CPD1 (2',3'-cyclic-nucleotide 3'-phosphodiesterase): located in, HDA PMID:14562095
- LAA1 (AP-1 complex accessory protein LAA1): located in, HDA PMID:14562095; IEA
- LAA2 (Laa2p): located in, HDA PMID:14562095; IEA
- LFT1 (Lft1p): located in, HDA PMID:14562095
- SLA2 (Sla2p): is active in, IBA
- UBX3 (clathrin-mediated endocytosis regulator UBX3): located in, IDA PMID:26362318
- YAP1801 (Yap1801p): is active in, IBA | located in, IEA
- YAP1802 (Yap1802p): is active in, IBA | located in, IEA
- YHL017W (uncharacterized protein): located in, HDA PMID:14562095

Further genes annotated to more specific terms (26):
- APL1 (Apl1p)
- APL2 (Apl2p)
- APL3 (Apl3p)
- APL4 (AP-1 complex subunit gamma)
- APL5 (Apl5p)
- APL6 (AP-3 complex subunit beta)
- APM1 (Apm1p)
- APM2 (Apm2p)
- APM4 (Apm4p)
- APS1 (Aps1p)
- BCH1 (exomer complex subunit)
- BCH2 (Bch2p)
- BUD7 (exomer complex subunit)
- CCC2 (Cu(2+)-transporting P-type ATPase CCC2)
- CHC1 (clathrin heavy chain)
- CHS5 (Chs5p)
- CHS6 (Chs6p)
- CLC1 (clathrin light chain CLC1)
- DNF3 (aminophospholipid-translocating P4-type ATPase DNF3)
- ENT1 (epsin)
- ENT2 (epsin)
- ENT3 (Ent3p)
- ENT4 (Ent4p)
- ENT5 (Ent5p)
- MIL1 (Mil1p)
- SYP1 (Syp1p)
